# regulation of parathyroid hormone secretion (GO:2000828)

Organism: Mus musculus
Source: miEAA, GO Annotations indirect mature

microRNAs (2):
mmu-miR-15a-5p, mmu-miR-34b-5p
